# constitutive heterochromatin formation

Organism: Homo sapiens
Source: Harmonizome dataset GO Biological Process Annotations 2025
Set type: biological process
Association: gene-biological process associations from curated gene annotations
Measurement: association by literature curation

Genes (41):
- ATF7IP (activating transcription factor 7 interacting protein)
- ATRX (ATRX chromatin remodeler)
- BAZ2A (bromodomain adjacent to zinc finger domain 2A)
- BEND3 (BEN domain containing 3)
- CENPV (centromere protein V)
- DNMT3A (DNA methyltransferase 3 alpha)
- DNMT3L (DNA methyltransferase 3 like)
- DOT1L (DOT1 like histone lysine methyltransferase)
- DPEP2 (dipeptidase 2)
- DPEP3 (dipeptidase 3)
- EHMT1 (euchromatic histone lysine methyltransferase 1)
- EHMT2 (euchromatic histone lysine methyltransferase 2)
- EZH1 (enhancer of zeste 1 polycomb repressive complex 2 subunit)
- EZH2 (enhancer of zeste 2 polycomb repressive complex 2 subunit)
- HDAC1 (histone deacetylase 1)
- HELLS (helicase, lymphoid specific)
- LRIF1 (ligand dependent nuclear receptor interacting factor 1)
- MBD1 (methyl-CpG binding domain protein 1)
- MBD3L1 (methyl-CpG binding domain protein 3 like 1)
- MBD3L2 (methyl-CpG binding domain protein 3 like 2)
- MBD3L2B (methyl-CpG binding domain protein 3 like 2B)
- MBD3L3 (methyl-CpG binding domain protein 3 like 3)
- MBD3L4 (methyl-CpG binding domain protein 3 like 4)
- MBD3L5 (methyl-CpG binding domain protein 3 like 5)
- MORC2 (MORC family CW-type zinc finger 2)
- MPHOSPH8 (M-phase phosphoprotein 8)
- PIWIL2 (piwi like RNA-mediated gene silencing 2)
- PIWIL4 (piwi like RNA-mediated gene silencing 4)
- PPHLN1 (periphilin 1)
- PPM1D (protein phosphatase, Mg2+/Mn2+ dependent 1D)
- RESF1 (retroelement silencing factor 1)
- SETDB1 (SET domain bifurcated histone lysine methyltransferase 1)
- SIRT1 (sirtuin 1)
- SIRT2 (sirtuin 2)
- SIRT6 (sirtuin 6)
- SMARCA5 (SNF2 related chromatin remodeling ATPase 5)
- SMYD5 (SMYD family member 5)
- TASOR (transcription activation suppressor)
- TEX15 (testis expressed 15, meiosis and synapsis associated)
- TRIM28 (tripartite motif containing 28)
- ZNF304 (zinc finger protein 304)

Link: http://amigo.geneontology.org/amigo/term/GO:0140719
